microRNA set: supramolecular fiber
Species: Homo sapiens
Database: miEAA, miRPathDB GO Cellular component mature

microRNAs (4):
- hsa-miR-615-3p
- hsa-miR-149-5p
- hsa-miR-4475
- hsa-miR-1-3p
